Organism: Homo sapiens
Source: Harmonizome dataset Pathway Commons Protein-Protein Interactions
Set type: interacting protein
Association: protein-protein associations from low-throughput or high-throughput protein-protein interaction data
Measurement: association by data aggregation

Genes (735):
AARS2, AASS, ABCB7, ABCF1, ABCF3, ACAD9, ACADVL, ACOT9, ACTB, ACTL6A, ACTR1A, ACTR2, ADNP, AFG2A, AFG3L2, AGK, AHNAK, AIFM1, AKAP8, ALDH18A1, ALDH1B1, ALDH1L2, ALDH2, ALOX15B, ANAPC1,
ANAPC2, ANAPC7, ANLN, ANXA11, ANXA7, AP1B1, AP2M1, ARCN1, ARFIP1, ARGLU1, ARHGEF1, ARHGEF2, ARID1A, ATAD3A, ATAD3B, ATP5F1A, ATP5F1B, ATP5F1C, ATP5MG, ATP5PB, ATP5PD, AURKB, BAZ1A, BCAS2, BCLAF1,
BID, BRD2, BRD4, BRD7, BRD8, BTAF1, BUB1, BUB1B, BUB3, BZW1, C1QBP, CAND1, CAPG, CAPZA1, CARD10, CCNB1, CCT2, CCT3, CCT4, CCT5, CCT6A, CCT7, CCT8, CDC16, CDC20,
CDC23, CDC27, CDC5L, CDC73, CDK2, CDK9, CDKN2AIP, CHCHD1, CHD1L, CHD8, CHEK1, CHERP, CKAP5, CLASP1, CLINT1, CLPX, CNOT1, CNOT10, CNOT12, CNOT3, COPA, COPB1, COPB2, COPG1, COPG2,
COPS5, COQ8A, COX4I1, CPSF2, CPSF3, CPSF7, CPT2, CSE1L, CSTF3, CTNNA1, CTNND1, CUL1, CUL3, CWC15, DAP3, DBT, DCTN2, DDB1, DDX17, DDX19A, DDX19B, DDX28, DDX39A, DDX39B, DDX3X,
DDX41, DDX42, DDX47, DDX5, DDX6, DEPDC7, DHX30, DIAPH1, DIDO1, DLD, DMAP1, DNAJA1, DNAJA3, DNM1L, DNM2, DOCK5, DOCK8, DRG1, DSP, DTYMK, DYNC1H1, DYNC1LI1, DYNC1LI2, ECH1, ECI1,
ECT2, EDC4, EEF1A1, EFTUD2, EHD1, EHD4, EHMT1, EIF2B4, EIF2D, EIF2S3, EIF3B, EIF3G, EIF3I, EIF4A1, EIF4A2, EIF4A3, EIF4G2, EIF5B, ELAVL1, ELF2, ELP1, ENAH, EPB41L3, EPPK1, EPS8L2,
ERCC1, ERCC6L, ERLIN2, ETF1, ETFA, ETV6, EWSR1, EXOC2, EXOC4, EXOC5, EXOC7, EXOSC10, FAF1, FAM50B, FANCD2, FANCI, FARS2, FASN, FASTKD1, FASTKD2, FEN1, FERMT1, FHOD1, FLAD1, FUS,
GADD45GIP1, GAPDH, GATAD2A, GCN1, GEMIN4, GEMIN6, GLDC, GLUD1, GMPS, GNAS, GNB3, GOLGB1, GPS2, GRPEL1, GRSF1, GSDME, GTF2I, GTF3C2, GTF3C5, GTPBP1, GTPBP10, GULP1, HADHA, HARS2, HAUS7,
HBS1L, HDAC1, HDAC2, HDHD5, HDLBP, HELLS, HIC2, HIP1R, HIRA, HK1, HLTF, HNRNPA2B1, HNRNPC, HNRNPDL, HNRNPF, HNRNPH1, HNRNPK, HNRNPM, HNRNPU, HSD17B10, HSP90AA1, HSP90AB1, HSP90B1, HSPA12A, HSPA1B,
HSPA5, HSPA6, HSPA8, HSPA9, HSPB1, HSPD1, HUWE1, IGF2BP2, ILF2, IMMT, INTS1, INTS3, INTS6, INTS8, IPO5, IPO7, IPO9, IQGAP1, ISCA1, ITPK1, KANSL1, KARS1, KDM1A, KHDRBS1, KIF11,
KIF21A, KIF2C, KIF4A, KNL1, KPNA2, KPNB1, L1RE1, LARP7, LAS1L, LENG9, LETM1, LIMS1, LMNA, LMO7, LONP1, LRPPRC, LRRC1, LRRC40, LRWD1, MACF1, MAD1L1, MAGEE2, MALSU1, MAP2K4, MAP2K7,
MAP7, MARK2, MATR3, MCAT, MCCC2, MCU, MDN1, ME2, MED12, MED12L, MED16, MED4, MELK, MEPCE, METTL17, MMAB, MMUT, MOV10, MPP2, MRE11, MRM1, MRM3, MRPL1, MRPL10, MRPL11,
MRPL12, MRPL13, MRPL14, MRPL15, MRPL16, MRPL17, MRPL18, MRPL19, MRPL2, MRPL20, MRPL21, MRPL22, MRPL24, MRPL27, MRPL28, MRPL3, MRPL32, MRPL37, MRPL38, MRPL39, MRPL4, MRPL40, MRPL41, MRPL43, MRPL44,
MRPL45, MRPL46, MRPL47, MRPL48, MRPL49, MRPL50, MRPL51, MRPL54, MRPL55, MRPL58, MRPL9, MRPS10, MRPS11, MRPS14, MRPS15, MRPS16, MRPS17, MRPS18A, MRPS18B, MRPS2, MRPS21, MRPS22, MRPS23, MRPS24, MRPS25,
MRPS26, MRPS27, MRPS28, MRPS30, MRPS31, MRPS34, MRPS35, MRPS5, MRPS6, MRPS7, MRPS9, MRRF, MSH2, MSH6, MTA2, MTA3, MTG1, MTIF2, MTPAP, MTRES1, MTREX, MVP, MYBBP1A, MYH9, MYO15B,
NACC1, NAT10, NBN, NCAPD2, NCAPH, NCOR1, NDC80, NDUFA13, NDUFA9, NDUFAF3, NDUFS1, NDUFS2, NDUFS3, NDUFS8, NDUFV1, NELFB, NF1, NFKB2, NGRN, NIBAN2, NIPBL, NIPSNAP1, NME4, NOA1, NONO,
NPM1, NRG1, NSF, NSUN4, NSUN5, NUDC, NUDT21, NUF2, NUP107, NUP155, NUP93, OAT, ORC2, ORC3, OXA1L, OXSR1, PAK4, PARP1, PARS2, PARVA, PARVB, PCBP1, PCBP2, PCCB, PCNT,
PDK3, PDLIM7, PELO, PFKM, PFKP, PGAM5, PHB1, PHB2, PHGDH, PICALM, PKN2, PLEC, PLK1, PLRG1, PMPCA, PMPCB, PNN, PNPT1, POLD1, POLDIP2, POLR1C, POLR3D, POLR3E, POLRMT, PPFIA1,
PPM1D, PPP1CA, PPP2R1A, PRCC, PRDX4, PRDX5, PRKDC, PRORP, PRP4K, PRPF19, PRPF3, PRPF6, PRPF8, PSMC1, PSMC2, PSMC3, PSMC4, PSMC5, PSMC6, PSMD1, PSMD11, PSMD12, PSMD13, PSMD2, PSMD3,
PSTPIP2, PTBP1, PTBP2, PTBP3, PTCD1, PTCD3, PUM1, PUS1, PUSL1, PYCR2, RACGAP1, RAD18, RAD50, RALY, RANBP2, RANGAP1, RARS2, RAVER1, RBBP4, RBBP5, RBBP7, RBFA, RBM17, RBM39, RBM4,
RBM45, RBM7, RBMX, RCC1L, RCOR1, RFC2, RFC3, RFC4, RFC5, RFX1, RFX5, RIF1, RNF130, RNF17, RNF32-DT, RO60, ROCK2, RPL13, RPL22, RPL24, RPL31, RPLP0, RPS13, RPS6KA4, RPS6KB2,
RPUSD3, RPUSD4, RTCB, RUVBL1, RUVBL2, RXRB, SARS2, SART1, SCAF8, SCRIB, SCYL2, SDHA, SEC23A, SEC24C, SEH1L, SENP3, SEPTIN9, SETX, SF3A1, SF3A2, SF3A3, SF3B1, SF3B2, SF3B3, SFI1,
SFPQ, SFXN1, SHC1, SHMT2, SHROOM3, SIN3A, SLC25A1, SLC25A10, SLC25A11, SLC25A12, SLC25A13, SLC25A18, SLC25A3, SLC25A4, SLC25A46, SLC25A5, SLC25A6, SLIRP, SMARCA5, SMARCAD1, SMARCB1, SMARCC1, SMARCC2, SMARCD1, SMARCE1,
SMC1A, SMC2, SMC3, SMC4, SMCHD1, SMN2, SNAPC4, SNRNP200, SNRNP40, SNRNP70, SNRPA, SNRPA1, SNRPD1, SNRPD3, SNRPE, SNW1, SNX12, SNX2, SPEN, SPTAN1, SPTBN1, SREK1, SRP54, SRP68, SRP72,
SRRM1, SRSF1, SRSF4, SRSF7, SSBP1, SSUH2, STAB1, STAG2, STAT3, STK24, STOML2, SUCLA2, SUGT1, SUMO1, SUPT16H, SUPV3L1, SYMPK, TAF15, TAF5L, TANC2, TARDBP, TARS2, TBL1XR1, TCF3, TCP1,
TEFM, TFAM, TFB1M, TFB2M, THAP1, THNSL1, THRAP3, TIAL1, TIMM21, TLN1, TLN2, TMLHE, TMOD3, TMPO, TNFAIP2, TNPO1, TOP1, TPR, TPX2, TRAP1, TRIM21, TRIM28, TRIP13, TRMT10C, TRMT1L,
TRRAP, TRUB1, TRUB2, TSFM, TSG101, TUBA1C, TUBA4A, TUBB, TUBB4B, TUBG1, TUBGCP2, TUBGCP3, TUBGCP4, TUFM, TWF1, TWNK, U2AF1, U2AF2, U2SURP, UBA5, UBC, UBE2M, UBE2N, UBE2S, UBL4A,
UBN1, UCHL5, UMPS, UNC45A, UPF1, UPF2, UQCRC1, UQCRC2, UQCRFS1, USO1, USP10, USP24, USP39, VARS2, VDAC1, VDAC3, VIM, VPS33A, VPS33B, VPS36, VPS51, WDR18, WDR33, WRNIP1, XPO5,
XRN2, YARS2, YEATS4, YLPM1, YME1L1, YWHAE, ZBTB7C, ZC3HC1, ZCCHC3, ZNF638

Gene set: ERAL1
Era-like 12S mitochondrial rRNA chaperone 1.  (NCBI Entrez Gene Database, 26284)
Link: http://www.ncbi.nlm.nih.gov/gene/26284
